Organism: Homo sapiens
Source: Harmonizome dataset GO Molecular Function Annotations 2023
Set type: molecular function
Association: gene-molecular function associations from curated gene annotations
Measurement: association by literature curation

Genes (46):
- APEX1 (apurinic/apyrimidinic endodeoxyribonuclease 1)
- APTX (aprataxin)
- AUNIP (aurora kinase A and ninein interacting protein)
- CREBBP (CREB binding lysine acetyltransferase)
- CRY2 (cryptochrome circadian regulator 2)
- CUL4B (cullin 4B)
- DCLRE1A (DNA cross-link repair 1A)
- DCLRE1B (DNA cross-link repair 1B)
- DCLRE1C (DNA cross-link repair 1C)
- DDB1 (damage specific DNA binding protein 1)
- DDB2 (damage specific DNA binding protein 2)
- EP300 (EP300 lysine acetyltransferase)
- ERCC1 (ERCC excision repair 1, endonuclease non-catalytic subunit)
- ERCC2 (ERCC excision repair 2, TFIIH core complex helicase subunit)
- ERCC3 (ERCC excision repair 3, TFIIH core complex helicase subunit)
- ERCC4 (ERCC excision repair 4, endonuclease catalytic subunit)
- ERCC5 (ERCC excision repair 5, endonuclease)
- FANCG (FA complementation group G)
- FEN1 (flap structure-specific endonuclease 1)
- HMGB1 (high mobility group box 1)
- HMGB2 (high mobility group box 2)
- MPG (N-methylpurine DNA glycosylase)
- NBN (nibrin)
- NEIL3 (nei like DNA glycosylase 3)
- NTHL1 (nth like DNA glycosylase 1)
- OGG1 (8-oxoguanine DNA glycosylase)
- PARP1 (poly(ADP-ribose) polymerase 1)
- PARP2 (poly(ADP-ribose) polymerase 2)
- PCNA (proliferating cell nuclear antigen)
- PNKP (polynucleotide kinase 3'-phosphatase)
- POLD1 (DNA polymerase delta 1, catalytic subunit)
- POLQ (DNA polymerase theta)
- RAD18 (RAD18 E3 ubiquitin protein ligase)
- RBBP8 (RB binding protein 8, endonuclease)
- RPA1 (replication protein A1)
- RPA2 (replication protein A2)
- RPA3 (replication protein A3)
- RPS3 (ribosomal protein S3)
- SDE2 (spliceosome associated SDE2)
- SIRT6 (sirtuin 6)
- SMC6 (structural maintenance of chromosomes 6)
- TDG (thymine DNA glycosylase)
- UNG (uracil DNA glycosylase)
- XPA (XPA, DNA damage recognition and repair factor)
- XPC (XPC complex subunit, DNA damage recognition and repair factor)
- XRCC1 (X-ray repair cross complementing 1)

Set: damaged DNA binding
Interacting selectively and non-covalently with damaged DNA. (Gene Ontology, GO_0003684)
Link: http://amigo.geneontology.org/amigo/term/GO:0003684
